Disease: Hajdu-Cheney syndrome
Species: Mus musculus
Database: Alliance of Genome Resources disease annotations
Description: A bone disease characterized by short stature, coarse and dysmorphic facies, bowing of the long bones, and vertebral anomalies that has material basis in heterozygous mutation in the NOTCH2 gene on chromosome 1p12.
Identifier: DOID:2736
Synonyms: acroosteolysis with osteoporosis and changes in skull and mandible; arthrodentoosteodysplasia; arthrodentoosteodysplasias; Cheney syndrome; HJCYS; multicentric osteolyses
Parent terms: is a autosomal dominant disease; is a syndrome; is a Acro-Osteolysis; is a Musculoskeletal Abnormalities
Evidence codes: IEA electronic annotation; TAS traceable author statement

Associated genes (1):
- Notch2 (notch 2): implicated, TAS (Notch2<tm2.2Ecan>) PMID:28592489; TAS (Notch2<tm1.1Ecan>) PMID:26627824; TAS (Notch2<tm2.1Ecan>) PMID:28592489; 1 more | implicated via orthology, IEA based on NOTCH2 (Hsa)
